Organism: Homo sapiens
Source: Enrichr library Jensen COMPARTMENTS
Set type: proteins located in a subcellular compartment
Resource: http://compartments.jensenlab.org/

Genes (101):
- RAG1 (recombination activating 1)
- CD93 (CD93 molecule)
- POU2AF1 (POU class 2 homeobox associating factor 1)
- LRRC8A (leucine rich repeat containing 8 VRAC subunit A)
- FYB1 (FYN binding protein 1)
- SPN (sialophorin)
- IGLL1 (immunoglobulin lambda like polypeptide 1)
- LCK (LCK proto-oncogene, Src family tyrosine kinase)
- CD22 (CD22 molecule)
- LAIR1 (leukocyte associated immunoglobulin like receptor 1)
- LYN (LYN proto-oncogene, Src family tyrosine kinase)
- PLCG1 (phospholipase C gamma 1)
- SOX4 (SRY-box transcription factor 4)
- ZFP36L1 (ZFP36 like 1 zinc finger CCCH-type)
- GFI1B (growth factor independent 1B transcriptional repressor)
- EGR2 (early growth response 2)
- CD53 (CD53 molecule)
- STAT5A (signal transducer and activator of transcription 5A)
- MUTYH (mutY DNA glycosylase)
- PRDM1 (PR/SET domain 1)
- LAPTM5 (lysosomal protein transmembrane 5)
- PIM2 (Pim-2 proto-oncogene, serine/threonine kinase)
- VPREB3 (V-set pre-B cell surrogate light chain 3)
- UTP3 (UTP3 small subunit processome component)
- LAT (linker for activation of T cells)
- BCL6 (BCL6 transcription repressor)
- KIT (KIT proto-oncogene, receptor tyrosine kinase)
- MYC (MYC proto-oncogene, bHLH transcription factor)
- CD40LG (CD40 ligand)
- BRWD1 (bromodomain and WD repeat domain containing 1)
- IRF8 (interferon regulatory factor 8)
- MAP3K11 (mitogen-activated protein kinase kinase kinase 11)
- BACH2 (BACH transcriptional regulator 2)
- ALKBH1 (alkB homolog 1, histone H2A dioxygenase)
- BCL2L1 (BCL2 like 1)
- EBF1 (EBF transcription factor 1)
- AKT1 (AKT serine/threonine kinase 1)
- SYK (spleen associated tyrosine kinase)
- ZFP36L2 (ZFP36 like 2 zinc finger CCCH-type)
- CD5 (CD5 molecule)
- PLCG2 (phospholipase C gamma 2)
- TGM3 (transglutaminase 3)
- BANK1 (B cell scaffold protein with ankyrin repeats 1)
- SPIB (Spi-B transcription factor)
- PAX5 (paired box 5)
- CRLF2 (cytokine receptor like factor 2)
- RUNX1 (RUNX family transcription factor 1)
- FUT8 (fucosyltransferase 8)
- RAG2 (recombination activating 2)
- FLT3LG (fms related receptor tyrosine kinase 3 ligand)
- KLF13 (KLF transcription factor 13)
- IKZF3 (IKAROS family zinc finger 3)
- EPHA3 (EPH receptor A3)
- LAT2 (linker for activation of T cells family member 2)
- FOXO1 (forkhead box O1)
- STAT5B (signal transducer and activator of transcription 5B)
- KIDINS220 (kinase D interacting substrate 220)
- CARD11 (caspase recruitment domain family member 11)
- PBX1 (PBX homeobox 1)
- FCGR2B (Fc gamma receptor IIb)
- WNT16 (Wnt family member 16)
- BLNK (B cell linker)
- CD40 (CD40 molecule)
- LCP2 (lymphocyte cytosolic protein 2)
- FNIP1 (folliculin interacting protein 1)
- ZAP70 (zeta chain of T cell receptor associated protein kinase 70)
- SKAP1 (src kinase associated phosphoprotein 1)
- ETV6 (ETS variant transcription factor 6)
- IGLL5 (immunoglobulin lambda like polypeptide 5)
- MCHR1 (melanin concentrating hormone receptor 1)
- AICDA (activation induced cytidine deaminase)
- IRF4 (interferon regulatory factor 4)
- PREB (prolactin regulatory element binding)
- ADAM15 (ADAM metallopeptidase domain 15)
- KLF2 (KLF transcription factor 2)
- IKZF1 (IKAROS family zinc finger 1)
- VPREB1 (V-set pre-B cell surrogate light chain 1)
- DCLRE1C (DNA cross-link repair 1C)
- CCND2 (cyclin D2)
- JAK3 (Janus kinase 3)
- DNTT (DNA nucleotidylexotransferase)
- PTPRC (protein tyrosine phosphatase receptor type C)
- PIK3CD (phosphatidylinositol-4,5-bisphosphate 3-kinase catalytic subunit delta)
- ABL1 (ABL proto-oncogene 1, non-receptor tyrosine kinase)
- CNN3 (calponin 3)
- TCF3 (transcription factor 3)
- AFF1 (ALF transcription elongation factor 1)
- IL2RB (interleukin 2 receptor subunit beta)
- IL7 (interleukin 7)
- ZFX (zinc finger protein X-linked)
- SRC (SRC proto-oncogene, non-receptor tyrosine kinase)
- NFKBIE (NFKB inhibitor epsilon)
- CD79B (CD79b molecule)
- DCLRE1A (DNA cross-link repair 1A)
- CD19 (CD19 molecule)
- BTK (Bruton tyrosine kinase)
- CNN2 (calponin 2)
- SPIC (Spi-C transcription factor)
- VAV1 (vav guanine nucleotide exchange factor 1)
- CCND3 (cyclin D3)
- IL7R (interleukin 7 receptor)

Gene set: pre-B cell receptor complex
